Set: INGENOL MEBUTATE
Species: Homo sapiens
Database: Harmonizome dataset DGIdb Drug Targets 2026
Link: https://dgidb.org/results?searchType=drug&searchTerms=INGENOL MEBUTATE
Set type: drug
Association: protein-drug associations by data aggregation and curation
Measurement: association by data aggregation

Genes (11):
PKN1, PRKCB, PRKCI, PRKCH, PRKCE, PRKCG, PRKCA, PRKCZ, PRKCD, PKN2, PRKCQ
